spliceosome conformational change to release U4 (or U4atac) and U1 (or U11)
Dictyostelium discoideum, Gene Ontology annotations

Rearrangement of the pre-catalytic spliceosome containing U4 (or U4atac) and U1 (or U11) snRNPs to unpair U4 (or U4atac) from U6 (or U6atac) and release it from the spliceosomal complex along with U1 (or U11).

Identifier: GO:0000388
Parent terms: is a protein-RNA complex assembly; part of spliceosomal conformational changes to generate catalytic conformation
Aspect: biological process
Evidence codes: IBA biological aspect of ancestor

Genes annotated directly (1):
- ascc3l (DEAD/DEAH box helicase): involved in, IBA
